Organism: Rattus norvegicus
Source: Gene Ontology annotations
Aspect: cellular component
Evidence codes: IBA biological aspect of ancestor; IEA electronic annotation; ISO sequence orthology

Genes annotated directly (3):
- Col9a3: part of, IBA; ISO
- Col9a1: part of, ISO
- Col9a2: part of, IBA; IEA; ISO

GO term: collagen type IX trimer
A collagen heterotrimer containing type IX alpha chains in alpha1(IX)alpha2(IX)alpha3(IX) trimers; type IX collagen triple helices associate to form a structure that links glycosaminoglycans to type II collagen fibrils.
Identifier: GO:0005594
Parent terms: is a FACIT collagen trimer
